Gene set: altered susceptibility to infection induced morbidity/mortality
Species: Mus musculus (genes given as human orthologs)
Database: Harmonizome dataset MPO Gene-Phenotype Associations
Description: differences from the expected moribund state caused by a pathogenic invasion or from components of or toxins produced by pathogens (Mammalian Phenotype Ontology, MP_0009785)
Link: http://www.informatics.jax.org/searches/Phat.cgi?id=MP:0009785
Set type: phenotype
Association: gene-phenotype associations from phenotyping studies of knockout mice
Measurement: association by various assays depending on phenotype

Genes (148):
- ADGRE5 (adhesion G protein-coupled receptor E5)
- ADH5 (alcohol dehydrogenase 5 (class III), chi polypeptide)
- AICDA (activation induced cytidine deaminase)
- AIM2 (absent in melanoma 2)
- ANK1 (ankyrin 1)
- ANTXR2 (ANTXR cell adhesion molecule 2)
- APCS (amyloid P component, serum)
- AQP4 (aquaporin 4)
- ASH1L (ASH1 like histone lysine methyltransferase)
- B2M (beta-2-microglobulin)
- BATF2 (basic leucine zipper ATF-like transcription factor 2)
- BTK (Bruton tyrosine kinase)
- C3 (complement C3)
- C4A (complement C4A (Chido/Rodgers blood group))
- CAMP (cathelicidin antimicrobial peptide)
- CASP12 (caspase 12 (gene/pseudogene))
- CAV1 (caveolin 1)
- CCL13 (C-C motif chemokine ligand 13)
- CCR1 (C-C motif chemokine receptor 1)
- CCR2 (C-C motif chemokine receptor 2)
- CD14 (CD14 molecule)
- CD1D (CD1d molecule)
- CD200R1 (CD200 receptor 1)
- CD274 (CD274 molecule)
- CD36 (CD36 molecule (CD36 blood group))
- CD47 (CD47 molecule)
- CEACAM1 (CEA cell adhesion molecule 1)
- CGAS (cyclic GMP-AMP synthase)
- CLEC4D (C-type lectin domain family 4 member D)
- CLEC6A (C-type lectin domain containing 6A)
- CR2 (complement C3d receptor 2)
- CTSG (cathepsin G)
- CX3CR1 (C-X3-C motif chemokine receptor 1)
- CXCL6 (C-X-C motif chemokine ligand 6)
- CXCR2 (C-X-C motif chemokine receptor 2)
- CXCR3 (C-X-C motif chemokine receptor 3)
- CXCR4 (C-X-C motif chemokine receptor 4)
- CYLD (CYLD lysine 63 deubiquitinase)
- DHX58 (DExH-box helicase 58)
- DUSP1 (dual specificity phosphatase 1)
- ELANE (elastase, neutrophil expressed)
- FBXO7 (F-box protein 7)
- FCMR (Fc mu receptor)
- FCN1 (ficolin 1)
- FGL2 (fibrinogen like 2)
- FLT3 (fms related receptor tyrosine kinase 3)
- FOXN1 (forkhead box N1)
- FPR1 (formyl peptide receptor 1)
- GBP2 (guanylate binding protein 2)
- GBP3 (guanylate binding protein 3)
- GPR15 (G protein-coupled receptor 15)
- GUCY2C (guanylate cyclase 2C)
- HAMP (hepcidin antimicrobial peptide)
- HAVCR2 (hepatitis A virus cellular receptor 2)
- HMOX1 (heme oxygenase 1)
- ICAM1 (intercellular adhesion molecule 1)
- IFIT1B (interferon induced protein with tetratricopeptide repeats 1B)
- IFIT2 (interferon induced protein with tetratricopeptide repeats 2)
- IFITM3 (interferon induced transmembrane protein 3)
- IFNAR1 (interferon alpha and beta receptor subunit 1)
- IFNG (interferon gamma)
- IFNGR1 (interferon gamma receptor 1)
- IL12B (interleukin 12B)
- IL13 (interleukin 13)
- IL15 (interleukin 15)
- IL17A (interleukin 17A)
- IL17RE (interleukin 17 receptor E)
- IL1B (interleukin 1 beta)
- IL1R1 (interleukin 1 receptor type 1)
- IL22 (interleukin 22)
- IL23A (interleukin 23 subunit alpha)
- IL27 (interleukin 27)
- IL34 (interleukin 34)
- IL4 (interleukin 4)
- IL6 (interleukin 6)
- IL6R (interleukin 6 receptor)
- IRF1 (interferon regulatory factor 1)
- JAK3 (Janus kinase 3)
- JCHAIN (joining chain of multimeric IgA and IgM)
- KCNJ8 (potassium inwardly rectifying channel subfamily J member 8)
- KHSRP (KH-type splicing regulatory protein)
- KLRK1 (killer cell lectin like receptor K1)
- LIF (LIF interleukin 6 family cytokine)
- LTA (lymphotoxin alpha)
- LTB (lymphotoxin beta)
- MAPKAPK2 (MAPK activated protein kinase 2)
- MAVS (mitochondrial antiviral signaling protein)
- MMP9 (matrix metallopeptidase 9)
- MRC1 (mannose receptor C-type 1)
- MSR1 (macrophage scavenger receptor 1)
- MUC5B (mucin 5B, oligomeric mucus/gel-forming)
- MX1 (MX dynamin like GTPase 1)
- MYCL (MYCL proto-oncogene, bHLH transcription factor)
- MYD88 (MYD88 innate immune signal transduction adaptor)
- NCOA3 (nuclear receptor coactivator 3)
- NCR1 (natural cytotoxicity triggering receptor 1)
- NFKB1 (nuclear factor kappa B subunit 1)
- NFKBIA (NFKB inhibitor alpha)
- NFKBIB (NFKB inhibitor beta)
- NOD2 (nucleotide binding oligomerization domain containing 2)
- NOS3 (nitric oxide synthase 3)
- OASL (2'-5'-oligoadenylate synthetase like)
- OTUD7B (OTU deubiquitinase 7B)
- PELI3 (pellino E3 ubiquitin protein ligase family member 3)
- PGLYRP1 (peptidoglycan recognition protein 1)
- PGLYRP2 (peptidoglycan recognition protein 2)
- PIAS1 (protein inhibitor of activated STAT 1)
- PILRA (paired immunoglobin like type 2 receptor alpha)
- PILRB (paired immunoglobin like type 2 receptor beta)
- PKLR (pyruvate kinase L/R)
- PRF1 (perforin 1)
- PTPN6 (protein tyrosine phosphatase non-receptor type 6)
- RAG2 (recombination activating 2)
- RHBDF2 (rhomboid 5 homolog 2)
- RORC (RAR related orphan receptor C)
- S100A9 (S100 calcium binding protein A9)
- SARM1 (sterile alpha and TIR motif containing 1)
- SDC1 (syndecan 1)
- SELENOK (selenoprotein K)
- SERPINB1 (serpin family B member 1)
- SFN (stratifin)
- SLAMF6 (SLAM family member 6)
- SLC29A3 (solute carrier family 29 member 3)
- SOCS1 (suppressor of cytokine signaling 1)
- SPP1 (secreted phosphoprotein 1)
- STAT1 (signal transducer and activator of transcription 1)
- STAT2 (signal transducer and activator of transcription 2)
- STAT4 (signal transducer and activator of transcription 4)
- STING1 (stimulator of interferon response cGAMP interactor 1)
- TAP1 (transporter 1, ATP binding cassette subfamily B member)
- TBK1 (TANK binding kinase 1)
- TERF2IP (TERF2 interacting protein)
- TICAM1 (TIR domain containing adaptor molecule 1)
- TLR2 (toll like receptor 2)
- TLR3 (toll like receptor 3)
- TLR4 (toll like receptor 4)
- TNF (tumor necrosis factor)
- TNFRSF10A (TNF receptor superfamily member 10a)
- TNFRSF1A (TNF receptor superfamily member 1A)
- TNFSF10 (TNF superfamily member 10)
- TREX1 (three prime repair exonuclease 1)
- TRPM2 (transient receptor potential cation channel subfamily M member 2)
- TRPV2 (transient receptor potential cation channel subfamily V member 2)
- TYK2 (tyrosine kinase 2)
- UCP2 (uncoupling protein 2)
- USP18 (ubiquitin specific peptidase 18)
- USP21 (ubiquitin specific peptidase 21)
- VTCN1 (V-set domain containing T cell activation inhibitor 1)
